Organism: Xenopus laevis
Source: Alliance of Genome Resources disease annotations
Further genes annotated only to more specific terms: 3451
Evidence codes: IEA electronic annotation

Associated genes (2):
- srebf2.L (sterol regulatory element binding transcription factor 2 L homeolog): implicated via orthology, IEA based on SREBF2 (Hsa)
- srebf2.S (sterol regulatory element binding transcription factor 2 S homeolog): implicated via orthology, IEA based on SREBF2 (Hsa)

Disease: syndrome
A disease characterized by a group of signs and symptoms that occur together and characterize a particular abnormality.
Identifier: DOID:225
Synonyms: symptom cluster; symptom clusters; syndromes
Parent terms: is a disease
Child terms with annotated genes: restless legs syndrome (6); Stevens-Johnson syndrome (5); xeroderma pigmentosum (9); Asperger syndrome (1); mulibrey nanism (2); Frasier syndrome (2); Usher syndrome (18); Gitelman syndrome (5); Brugada syndrome (17); Sertoli cell-only syndrome (2); yellow nail syndrome (2); Donohue syndrome (2); Carney complex (3); Alstrom syndrome (2); Weill-Marchesani syndrome (8); Barth syndrome (1); Liddle syndrome (6); Gamstorp-Wohlfart syndrome (2); visceral heterotaxy (19); Walker-Warburg syndrome (18); orofacial cleft (98); Seckel syndrome (15); Senior-Loken syndrome (7); asphyxiating thoracic dystrophy (21); triple-A syndrome (1); Aicardi-Goutieres syndrome (8); Allan-Herndon-Dudley syndrome (2); oculocutaneous albinism (33); Rh deficiency syndrome (3); arterial tortuosity syndrome (3); Arts syndrome (3); Bart-Pumphrey syndrome (2); Beare-Stevenson cutis gyrata syndrome (2); Birk-Barel syndrome (2); Bjornstad syndrome (1); Borjeson-Forssman-Lehmann syndrome (2); Bowen-Conradi syndrome (2); brachydactyly-syndactyly syndrome (2); branchiooculofacial syndrome (2); electroclinical syndrome (279); infancy electroclinical syndrome (18); ornithine translocase deficiency (1); deafness-dystonia-optic neuronopathy syndrome (1); ARC syndrome (2); Armfield syndrome (2); hydrolethalus syndrome (3); Ogden syndrome (2); proximal symphalangism (4); persistent Mullerian duct syndrome (4); short QT syndrome (7); multiple synostoses syndrome (8); cerebral creatine deficiency syndrome (8); Kahrizi syndrome (2); temtamy preaxial brachydactyly syndrome (2); urofacial syndrome (2); CHARGE syndrome (2); Perrault syndrome (8); Marshall-Smith syndrome (2); inclusion body myopathy with Paget disease of bone and frontotemporal dementia (11); Townes-Brocks syndrome (4)
